# Chordee

Organism: Homo sapiens
Source: Harmonizome dataset DisGeNET Gene-Disease Associations
Set type: disease
Association: gene-disease associations curated from genetic association studies
Measurement: genetic association by data aggregation from genome-wide association and other genetic association studies

Ventral, lateral, or ventrolateral bowing of the shaft and glans penis of more than 30 degrees. (Human Phenotype Ontology, HP_0000041)

Genes (11):
PTDSS1, NDUFB11, POR, FGFR1, MAP3K1, COX7B, MYRF, HCCS, TMEM258, HOXA13, SRY

Link: https://www.disgenet.org/browser/0/1/0/C0221182
